glycosaminoglycan catabolic process (GO:0006027)
Drosophila melanogaster, FlyEnrichr library GO Biological Process 2018

Set type: genes annotated to a Gene Ontology biological process

Genes (13):
Fuca GNBP1 PGRP-LA PGRP-LB PGRP-LD PGRP-LE PGRP-LF PGRP-SA PGRP-SB1 PGRP-SB2 PGRP-SC1a PGRP-SC1b PGRP-SC2
